GO term: maternal placenta development
Species: Macaca mulatta
Database: Gene Ontology annotations
Description: Maternally driven process whose specific outcome is the progression of the placenta over time, from its formation to the mature structure. The placenta is an organ of metabolic interchange between fetus and mother, partly of embryonic origin and partly of maternal origin.
Identifier: GO:0001893
Parent terms: is a developmental process involved in reproduction; is a maternal process involved in female pregnancy; is a animal gross anatomical part developmental process; part of placenta development
Child terms with annotated genes: decidualization (8)
Aspect: biological process
Evidence codes: IEA electronic annotation

Genes annotated directly (2):
- STOX2 (storkhead box 2): involved in, IEA
- TMED2 (transmembrane p24 trafficking protein 2): involved in, IEA

Further genes annotated to more specific terms (8):
LOC698056, NDRG3, PTN, GHSR, VDR, TPPP3, DCAF13, PARP2
